Organism: Homo sapiens
Source: Enrichr library Cancer Cell Line Encyclopedia
Set type: genes highly expressed in a cancer cell line relative to other lines
Resource: https://portals.broadinstitute.org/ccle/home

Genes (65):
HOPX LOC100287558 SLCO2A1 SLC6A1 ELMOD2 LEP STK31 LOC541472 WFDC10B PON3 ILDR2 LOC100507568 COL28A1 ELMOD1 TTLL11 LOC100505750 RPH3AL ADGRF5 LOC100506272 DNAH5 WFDC3 CEP250 TNRC18 NRK SNAPC1
LOC100505515 IL33R F13A1 BRDT GPRIN2 TNFSF12 LOC100652951 TMEM255A SMIM2-AS1 EYS FAM220A LAMA3 INTS1 TMEM184A RASL12 HES7 ROPN1L SFTA2 MMP27 KRTAP4-1 TAF13 NOCT JCAD LOC145783 NEK1
ZSCAN12 MGARP ESYT3 NDUFC1 NDNF LOC643783 ERICH5 CATSPERZ SFTA3 LOC100505478 VSX1 SPINK2 NAA15 CST7 CLDN10

Gene set: NCIH1838 LUNG
